# ATF5 (activating transcription factor 5)

Organism: Homo sapiens
Source: ChEA3 tissue library, innate immunity
Content: genes co-expressed with the factor in samples of this tissue

Co-expressed genes (300):
AKT1S1, IL4I1, RELB, MED25, NFKBIE, RELA, SHFL, NECTIN2, SMG9, TMEM106A, OGFR, UBE2Z, NAPA, UNC93B1, STX5, ZNF513, PARP10, PML, CCDC71L, TRADD, RAB43, RNF31, TBC1D17, PARP12, TICAM1,
SPINDOC, BCL3, NFKB2, R3HDM4, SCAF1, RUNX3, APOL1, TOR4A, CD40, SRF, MOV10, ZBTB42, LMF2, RP11-274B21.3, OTUD5, NINJ1, RNF19B, ZNF787, MOB3C, VPS9D1, STAT5A, IL4R, RBCK1, ARID5A, MMP24OS,
PRCC, MSC, NUP62, PTGIR, DHX58, ZNF598, TJAP1, UBE2S, CCDC9, LAMB3, SOCS1, FIZ1, SLC25A28, SLC9A8, ABCD1, SELENOO, SPTBN5, BST2, EHD4, TSC22D4, CH507-9B2.9, TDRD7, TRAF1, FPGS, TNIP1,
IFI35, IKBKG, RTP4, GPR132, CHMP4B, CGAS, ARHGDIA, MED15, SPHK1, MLLT6, SBNO2, TRIM56, GMIP, N4BP1, RILP, CDK9, IL15RA, ZNF865, TRIP10, MARCHF9, RAB4B, PHF11, FUT4, TRIM26, C11orf68,
LACTB, MAP3K11, RP1-228P16.1, PRPF3, PPP1R18, ELL, REXO1, DRAP1, NFKBIB, GRINA, LGALS9, HLX, ZNF784, PIM3, SIRT6, IFNAR2, IFI44, RAB35, ZBTB22, TRIM11, HDAC10, IFNGR2, ARAF, BATF2, RIGI,
CBLN3, HELZ2, DTX2, ANTXR2, MYPOP, RHOG, ATP13A1, CDC42EP2, PVR, SECTM1, LCP2, HPS6, HLA-F, CD274, MUC1, HAPLN3, ZBTB17, TMPRSS13, FBXL6, ICAM1, URM1, TSPAN33, ARL8A, RIPK1, HERC6,
SIGLEC1, SMAD7, ANKLE2, APOL2, IL27, CREB3, BAG1, LRRC32, PLEKHO1, PRR14, ZNF707, RAD9A, AP5Z1, CNP, TP53INP2, ZNFX1, RUMY1, IL10RA, PANX1, SLC43A3, PPP1R35, ACOX3, ANO7L1, FRG1CP, MVP,
ARHGEF2, CHST7, UBALD2, ZBTB45, PNRC1, ELF4, GYPC, TNFAIP2, GPSM3, ISG20, ZGPAT, TENT2, SLC66A2, CNOT11, ETV7, TNIP2, BCL2L1, CANT1, SLC2A6, SLC41A2, SPATA2, STAC3, DNPEP, CFLAR, TYMP,
GNA15, UBE2F, THAP3, PLAGL2, GGN, ADPRS, MAPK11, YJU2, GCH1, BATF3, UBE2Q1, MX2, TNFAIP8, CASP7, EFHD2, RP11-134F2.8, SQOR, EPOP, RP11-574K11.31, PCNX3, CC2D1B, SYMPK, RALY, GRAMD1A, RP11-2C24.9,
IFIH1, ATP10A, CTNNBL1, CMPK2, METTL1, HESX1, DNAAF1, BLVRA, PPP1R12C, BLZF1, TICAM2, MAD2L1BP, GBP2, DRAM1, PLEKHN1, CTDP1, ORAI1, EPSTI1, SCN1B, COL23A1, MGAM, PDGFRL, NAA60, SP140L, DYNLT1,
TMEM259, FHL3, MICALL2, IFI6, METRNL, ANAPC2, EGLN2, MAX, C1orf54, WASHC1, NOD1, CYP7B1, RHBDD3, TMEM62, ZNF282, BAZ1A, C18ORF21, FO538757.1, RP11-234B24.6, BCL7B, ACOT9, ITPKC, RP11-626A5.2, GMEB2, CASP4,
HMGN2P46, RBM22, C6orf47, FAM186B, HGS, ZC3H3, LILRB2, MYO1G, NECAP2, ENTREP3, LHX2, ZNRF2, TMEM51, LMO2, ZC3H12A, SAMD4B, OSR2, SPSB1, VPS37C, RAB7B, PRR22, RDH14, EHBP1L1, FBXO6, DESI1
